LIG1
Homo sapiens, Harmonizome dataset Pathway Commons Protein-Protein Interactions

ligase I, DNA, ATP-dependent. This gene encodes a member of the ATP-dependent DNA ligase protein family. The encoded protein functions in DNA replication, recombination, and the base excision repair process. Mutations in this gene that lead to DNA ligase I deficiency result in immunodeficiency and increased sensitivity to DNA-damaging agents. Disruption of this gene may also be associated with a variety of cancers. Alternative splicing results in multiple transcript variants. [provided by RefSeq, Jan 2014] (NCBI Entrez Gene Database, 3978)

Link: http://www.ncbi.nlm.nih.gov/gene/3978
Set type: interacting protein
Association: protein-protein associations from low-throughput or high-throughput protein-protein interaction data
Measurement: association by data aggregation

Genes (22):
APEX1, CHEK1, CSNK2A1, TUBB3, MRE11, CDK2, UBC, RGS2, POLD2, RAD1, POLD3, PRMT3, SUMO2, RAD9A, HUS1, CDK1, PCNA, INPP1, TUBB4A, PPIA, POLD4, POLD1
